# leukoencephalopathy with vanishing white matter 4

Organism: Drosophila melanogaster
Source: Alliance of Genome Resources disease annotations
Evidence codes: IEA electronic annotation

A leukoencephalopathy with vanishing white matter that has material basis in compound heterozygous mutation in the EIF2B4 gene on chromosome 2p23.

Associated genes (1):
- eIF2Bdelta (eukaryotic translation initiation factor 2B subunit delta): implicated via orthology, IEA based on EIF2B4 (Hsa)

Identifier: DOID:0070371
Synonyms: EIF2B4-RELATED CONDITION; leukoencephalopathy with vanishing white matter 4, with or without ovarian failure; VWM4
Parent terms: is a leukoencephalopathy with vanishing white matter
